negative regulation of cell cycle process
Canis lupus familiaris, Gene Ontology annotations

Any process that decreases the rate, frequency or extent of a cellular process that is involved in the progression of biochemical and morphological phases and events that occur in a cell during successive cell replication or nuclear replication events.

Identifier: GO:0010948
Parent terms: is a regulation of cell cycle process; is a negative regulation of cell cycle
Regulates: negatively regulates cell cycle process
Child terms with annotated genes: negative regulation of cytokinesis (4); negative regulation of DNA endoreduplication (1); negative regulation of meiotic nuclear division (8); negative regulation of mitotic nuclear division (30); negative regulation of sister chromatid cohesion (1); negative regulation of centrosome cycle (7); negative regulation of chromosome segregation (28); negative regulation of G0 to G1 transition (1); negative regulation of mitotic spindle assembly checkpoint signaling (2); negative regulation of cell cycle phase transition (139); negative regulation of nuclear cell cycle DNA replication (1); negative regulation of centriole-centriole cohesion (1); negative regulation of centriole elongation (3); negative regulation of mitotic DNA damage checkpoint (1); negative regulation of mitotic chromosome condensation (1)
Aspect: biological process
Evidence codes: IEA electronic annotation

Genes annotated directly (3):
- GPER1 (G protein-coupled estrogen receptor 1): involved in, IEA
- FBXO43 (F-box protein 43): involved in, IEA
- FBXO5 (F-box protein 5): involved in, IEA

Further genes annotated to more specific terms (163):
A0A8I3P4A2, A0A8I3P6F9, A0A8I3Q402, A0A8I3S1N2, ABRAXAS1, ACVR1, APBB2, APC, ATF2, ATF5, ATM, ATR, ATRIP, BABAM1, BABAM2, BAZ1B, BIRC5, BLM, BMP4, BMP7, BRCA1, BRSK1, BUB1, BUB1B, CCND1,
CCNF, CCP110, CDC5L, CDC6, CDC7, CDK1, CDK5RAP2, CDK5RAP3, CDKN1B, CDKN1C, CDKN2B, CDKN2D, CDT1, CENATAC, CHEK1, CHEK2, CHFR, CHMP2A, CHMP4C, CLOCK, CLSPN, DACT1, DCUN1D3, DLG1, DMRT1,
DNA2, DONSON, DOT1L, DTL, DTX3L, E2F1, E2F7, E2F8, EME1, ETAA1, FAM107A, FANCD2, FOXN3, FOXO4, FUNDC2, GMNN, GPR132, GPR15LG, GTPBP4, H2AX, HASPIN, HEXIM2, HINFP, HORMAD1, HORMAD2,
HUS1, IER3, IK, INHBA, INIP, INTS3, INTS7, KANK2, KAT2A, KLHL22, KNTC1, LOC100684931, LOC100687713, LOC119877459, LOC610150, MACROH2A1, MAD1L1, MAD2L1, MAD2L1BP, MAP3K20, MDC1, MOS, MRE11, MRNIP, MUS81,
NABP1, NABP2, NAE1, NANOS2, NBN, NEK11, NEK2, NME6, NOP53, ORC1, PABIR3, PDIK1L, PITPNM1, PKMYT1, PLK1, PLK3, POC5, PPP1R10, PRKDC, PTEN, RAD1, RAD17, RAD21, RAD9A, RB1,
RBL1, RBL2, RBM14, RFWD3, RGCC, RHNO1, RINT1, SAXO6, SDE2, SKA3, SPDL1, TAOK2, TEX14, TICRR, TIMELESS, TIPIN, TMEM67, TOM1L1, TOPBP1, TP53BP1, TPR, TRIP13, TSNAX, TTK, UIMC1,
USP28, USP44, VPS4A, WAPL, WEE1, ZFP36L1, ZFYVE19, ZNF207, ZNF655, ZNF830, ZW10, ZWILCH, ZWINT
